Organism: Homo sapiens
Source: Probes & Drugs

Targets (5):
- FBXO3 (F-box protein 3): biochemical pActivity 4.85
- MAPT (microtubule associated protein tau): biochemical pActivity 4.72
- HTT (huntingtin): biochemical pActivity 4.65
- RORC (RAR related orphan receptor C): biochemical pActivity 4.7
- TIMM10 (translocase of inner mitochondrial membrane 10): biochemical pActivity 4.37

Compound: PD228564
